# ZNF789 (zinc finger protein 789)

Organism: Homo sapiens
Source: ChEA3 tissue library, skin
Content: genes co-expressed with the factor in samples of this tissue

Co-expressed genes (300):
NIBAN3, DMAC2L, SCAND2P, FAM227A, OLA1P3, ZNF506, SLC35E3, ZNF383, TSLIG3C, RP11-286N22.8, C5AR2, MDM4, ZBTB8B, TRIM52, RP11-307A17.2, MBD5, SSTR2, ZNF793, MCF2L2, C12orf76, RRN3P1, MPLKIP, ZNF844, ZNF382, TOGARAM2,
C2orf81, HCAR1, RPS6KA5, GALR1, ACOT11, ZNF8, CTD-2554C21.2, CA5A, ZNF891, ZNF556, TRIM73, FRRS1L, SAG, SFXN2, CCDC30, GTF2IRD2, KCNB1, SLC14A2, CHST12, SPN, CAPS, ZNF713, HYPK, YAF2, AP4S1,
A1BG, HINFP, LAIR1, F2RL3, ZBTB25, KLB, AGO3, FCAR, SLC60A2, FAM221A, TMEM213, SPATA6L, MPV17L, SLC28A2, ZNF674, HERC2P8, HERC2P5, ZNF26, SPIB, HERC2P9, ZNF791, PEX26, SLC27A5, ATP6V0A2, ZNF154,
PCDHA4, RPAIN, COL28A1, ZNF587, MSH5, ZNF169, ZNF814, TMEM192, RNF125, ZC3H12D, ZNF101, NPFFR1, SERPINA10, ACBD7, NRDE2, L2HGDH, RP11-153M7.3, CTCFL, WHAMMP3, PKD1L2, MRPS17P1, HELB, GYG2P1, WHAMMP2, ZNF431,
EYS, KIF6, LRCH3, CDKL5, KLHL6, ZNF785, C4BPB, CRX, AKAP5, PPP5D1P, CRYBB2P1, KIR3DX1, FAM47E, ENOSF1, ORAI2, DACT3, RP5-1000K24.2, ZNF557, RP11-169L17.3, SREK1, RP11-583F2.1, MORN3, TMEM236, SPDYE16, CNKSR3,
TVP23C, RAD51D, KLRD1, NAIP, CEP43, ZMYM6, SCIMP, PARP15, TCF23, RNF115, USP8, PCSK7, LY9, N4BP2L2, C15orf40, P2RX5-TAX1BP3, EFCAB12, ZNF529, PTBP2, IYD, SLC11A1, ZNF554, SLC2A5, CTRC, CATSPERG,
SCN3B, ACSM2B, RBM28, POLR2J3, LRTOMT, IL12RB1, RASGRP3, HAMP, C2orf92, MED28, ZC3H8, XKR9, TPTE2P2, HLA-L, ZNF766, STAG3L5P, MTO1, LRRC57, ZKSCAN3, PDE6A, DLEU1, LINC02210, L3MBTL1, ZNF765, RGPD5,
PTGES3L, CFAP92, EFCAB3, ZNF774, RP11-646I6.3, RP11-252A24.2, RP3-449O17.1, OPRD1, TERB1, ORC4, OPHN1, ZFP14, GLIPR1L2, SLC52A1, POC1B, TMEM266, CLN5, ORC6, KCNA7, ATP1A4, TCTN1, CHST6, RSPH3, CFLAR, PLEKHD1,
MTFMT, SLC71A3P, PSMG4, SLC26A8, CMC2, CTD-2521M24.4, ACTR3B, TCAF2, YWHAQP5, RSRP1, SLC25A16, RP11-586D19.1, ZNF347, RP11-644F5.10, ARID1B, RHEX, IGSF6, PDE4C, MAPKAPK5, WDR31, THAP6, INPP5B, ZNF7, CCDC90B, SPIRE2,
PDZD7, ZNF37BP, RP11-111M22.2, DRC8, RP11-153I24.5, ZNF665, SCART1, SCAI, POU5F2, USHBP1, ETF1P2, CYP3A5, EML6, C4orf36, NCBP3, SPACA6, CFAP74, GOSR1, HEMK1, CLN3, USP49, PIGL, KIAA1328, AC073065.3, AC156455.2,
ABHD18, SLC1A6, KCNG4, RILPL1, MEFV, ART3, RNPC3, AC004813.1, ZNF445, VMP1, TMC2, METTL2B, GUSBP2, NWD1, GVQW1, WTIP, MCOLN2, BMS1P1, RHBG, RP11-226E21.4, OPRM1, NKTR, ABHD1, NUGGC, NCMAP,
PPIP5K2, TYW5, STAG3L3, ADAMTSL3, ASB3, DFFB, CA5B, C8orf34, MAPT, TMEM67, ZNF442, FTO, EP400P1, MYT1L, ZNF44, ADGRD2, CHRNA7, ZNF519, WDR17, SMAD2, FBXO24, RPL32P3, TTC14, SEPTIN7P2, TEX9
